Organism: Homo sapiens
Source: Enrichr library PheWeb 2019
Set type: genes mapped to variants associated with a trait
Resource: http://pheweb.sph.umich.edu/

Genes (25):
ADAMTS5, ADGRL3, CDH13, CDH18, CNTN4, FABP2, FRMD4B, GRID1, HMGB3, KIF26B, MRPS28, MTRNR2L12, MYC, PCSK5, PDE4D, POU3F1, PRDM13, PTER, RAPGEF4, RIN2, SLC27A1, TAFA2, TFCP2L1, TRAPPC9, USP53

Gene list: Intestinal infection
